# OE33

Organism: Homo sapiens
Source: Harmonizome dataset CCLE Cell Line Gene Expression Profiles
Set type: cell line
Association: gene-cell line associations by differential expression of gene across cell lines
Measurement: gene expression by microarray

High expression (279):
TAOK1, KLHL11, ZNF277, RPL23, ARMC10, DUS4L, ESF1, TNKS2, PRNT, TES, SAMTOR, MTAP, PUS7, MACC1, P3H4, FKBP10, UBA6, DLD, ESCO2, LSMEM1, ANKIB1, DNAJC2, LOC440434, SEMA3A, DUSP14,
SFR1, MMP7, TADA2A, DDX52, NUFIP2, TENT4B, ORC5, ANKRD22, FER1L4, CEBPZ, RNF141, PTER, FOXN2, TMEM168, GTPBP10, DHX32, ARHGAP18, EIF1, LCOR, CLDN12, C1GALT1, MRPL45, LSM11, RINT1, AKAP12,
SLK, DHRS9, STK32C, CTBP2, SOCS7, COG5, CHUK, SYNRG, ATAD5, CAPZA2, PALB2, ARL5B, STPG4, ATG12, C17orf78, FIS1, RASSF10, TFAM, NAA25, THAP5, KATNBL1, EREG, GALNT5, DPH6, CEP290,
RPE, CNNM1, OR7A17, EMC2, NUDCD1, ITPRID2, BAIAP2L1, BRCC3, VPS50, MET, PSMC2, ATL2, FAM135A, PKN2, TEX26-AS1, CCDC186, FAM215A, TIPARP-AS1, IMMP2L, GIT1, SYT16, KMT2E, HEATR3, STEAP2, PSMD3,
HPRT1, SAMD12, ZC3H15, ATP11C, KRR1, TAF1D, GLIPR1L1, CD2AP, ENOX2, INSIG2, UBE2D1, CDK12, DBF4, LMTK2, VTI1A, TMEM126B, KRIT1, KIF20B, SUZ12, ABCB11, GK5, FCHO2, SGO2, PRKAG3, IL33R,
PLAAT3, SMPD2, RIF1, HOMER1, CGAS, BCAP29, PEX1, SLC22A3, PFDN4, KRTAP4-5, DYNLT1, JUP, ELOVL6, THUMPD1, ACSL5, CYP51A1, CFAP69, ABHD15, H4C6, RBM41, NAA20, PADI1, NFAT5, HS3ST1, ATR,
DSN1, ERO1A, ZBED8L, FANK1, NHLRC2, STEAP1, STK39, OSBPL1A, USP6NL, TP53I13, PPP1R35, LRRFIP1, CACUL1, IFRD1, SMC3, MYO6, SLC9A6, BID, AP1S3, ALKBH8, SFXN4, EEF1AKMT2, PRMT3, NSRP1, SEM1,
TEFM, MBOAT2, LIPG, SMURF1, RSPH3, POP7, ESCO1, CUL5, ACTL8, SNHG4, PRPF40A, NBEAL1, TMEM123, ZNF449, MIEN1, MED1, ZBTB2, TMEM87B, LOC100505912, KIAA0087, RTKN2, EZR, SCARNA2, GATD1, WDR43,
JMJD1C, SYTL3, OXR1, PNPLA8, PPIG, ABRAXAS2, ZNF252P-AS1, CWC25, PRELID2, CRCP, FBXL4, FBXO3, IGF2BP2-AS1, DDX43, H1-3, LY6G6E, SNORA25, METTL18, LINC02873, ACAP2, C1QTNF9, MAP4K3, EFR3A, RPA4, STARD3,
MRGPRX1, ZDHHC13, C12orf60, ADGRF1, EPHX4, CBLL1, CWF19L2, ST7, KPNA3, CEP55, RHOT1, FBXL20, PYDC1, FMR1, TMED7, GSDMB, RBM27, ITCH, CEP295, MED24, TOMM5, MTIF2, OR52A1, C1orf220, CCAR1,
DCLRE1A, MTNR1A, TIMM23, EIF5B, REEP3, MGME1, GPR22, NIF3L1, CLTC-IT1, MYH16, LTV1, TAAR2, EXOC6, FLJ37201, C2orf15, ELF5, ZNF185, MTERF1, SHANK2-AS3, PRKCG, GTF2E2, LOC100505782, AP2B1, PAK1IP1, GRB7,
CENPK, ZNF195, ZNF292, ZNF33B

Low expression (289):
WDR83OS, KRT31, MARK4, GLI4, SNRNP40, ATP6V0D1, ZNF575, SUGP1, KDM4A, CSNK2B, JUND, FAAP20, NKIRAS2, ZNF805, GPS2, LIAT1, RPTOR, DENND1C, C2orf81, BAAT, PTH1R, ZNF211, YIPF3, SEC13, SMG7-AS1,
VPS11, EIF5A, ZER1, UBL7, HDGFL2, HIGD2A, TMEM39B, CZIB, CNIH3, ENDOG, KDM4D, WDTC1, SMARCD1, DMAP1, ZNF14, CNP, NPB, ERP29, HYOU1, ELANE, NFYC, MTHFSD, ZNF559, ZNF548, NEUROG1,
RAVER1, CIC, ZNF304, KSR1, TIMM22, CDK20, PRPF8, BRD4, AP2S1, MEP1A, DXO, ATP5MC2, RNF187, UBE3B, ZNF573, BCKDHA, PEX14, RING1, ZC3HC1, ETFB, SCAF1, KCNK12, KRTCAP2, FBXO25, INAFM1,
COPG1, MRPL37, JAKMIP2, ATP6V0C, COPE, DNAJC11, NXF1, ZNF264, ABL1, DHDDS, SLC9A1, TMEM52B, TFG, ZNF580, SF3B3, SAMD1, PSMB2, CASP2, EXD3, ATP13A1, U2AF1, GLT8D2, ELP5, SLC6A13, HCFC1,
LSMEM2, WIZ, LOC100505498, ZNF134, SCAMP3, TEX44, ZNF777, MTA2, C1orf122, ZBTB17, KHSRP, DNAJB13, PFN1, RS1, EIF1B, ZNF574, MTFR1L, POLR2E, AP2M1, SRSF4, SLC35A4, LHX9, UBR4, CDK9, LLGL1,
RNF214, DPYSL2, DNAJC7, CIZ1, TMEM255B, TSNAXIP1, CSK, SRR, ANKRD13C-DT, GTF2F1, FNBP1, PRCC, GNB1, CNTNAP2, ETV2, ZNF814, DPM2, EMX2, SPMIP8, IP6K1, BAX, PRAMEF12, TWIST2, MORF4L1, MEGF8,
ACTG2, BNIP3, ZNF444, VPS26C, CEACAM4, P3H1, TECPR2, SNRNP70, TBC1D17, MMP17, B3GNT8, GGT7, USP11, ZNF567, NME8, BSDC1, DYRK3, ZDHHC7, CAPZB, SPX, NUP210P1, CUTA, DCAKD, CEP78, RBM12B-AS1,
THRAP3, SLC25A3, SLC1A4, RAB3C, SPIN4, PSMC5, DCTN1, HP1BP3, ACTMAP, ELOVL5, MOCS3, IMMT, APEX1, EIF3G, GABARAP, ZNF865, S1PR4, RDX, SAFB, WDR25, DCTN3, MOB3A, CPTP, ACTB, CAMTA2,
CBX3P2, SNAPC2, LRRC14, HOXD4, SMARCC2, RHOA, ANKRD30B, BCAM, INTS11, ITGAD, ADD1, CXXC1, PABPC4, ZNF793, PPIB, CCDC92, POM121L12, ZNF79, MLLT1, PTPN23, SSBP3, ZNF571, ZNF317, WDR18, LRRC3,
ZFYVE1, LOC100506557, TOE1, TMEM119, UBE2M, APOOL, ADAMTS13, DCLK2, EXOSC6, ZNF282, CBX4, HNRNPH1, NDUFA11, ADPRS, STXBP1, RCBTB2, FUZ, DMAC2, SLC25A44, ERC2-IT1, PCYOX1L, CDK2AP2, RBM42, ZFP64, ARID1A,
ZC3H18, RHBDL1, RPA2, DEDD, G6PC3, PARP6, PGD, ERI3, RPA1, ZNF420, PAFAH1B1, MAPK7, USP22, PRODH2, CEP19, CSTPP1, ROM1, JAGN1, LINC00488, CES2, CA5A, BAP1, HECTD3, MAP1LC3B, SPATC1L,
MLF2, CLPTM1, CAPNS1, PRKCSH, TRBC2, APOA4, NXPH4, ZNF675, EIF3K, PPP2R1A, NAPA, ZFPM1, ZNF585A, FAM222A
